Colon - Neutrophils (cell type enriched in tissue)
Homo sapiens, Human Protein Atlas

Genes (78):
- MGAM (maltase-glucoamylase)
- ETF1 (eukaryotic translation termination factor 1)
- LILRA5 (leukocyte immunoglobulin like receptor A5)
- ETS2 (ETS proto-oncogene 2, transcription factor)
- FOSL1 (FOS like 1, AP-1 transcription factor subunit)
- CDKN1A (cyclin dependent kinase inhibitor 1A)
- MT1A (metallothionein 1A)
- APOBEC3A (apolipoprotein B mRNA editing enzyme catalytic subunit 3A)
- EIF4A1 (eukaryotic translation initiation factor 4A1)
- FPR2 (formyl peptide receptor 2)
- TREML4 (triggering receptor expressed on myeloid cells like 4)
- SOCS3 (suppressor of cytokine signaling 3)
- CRISPLD2 (cysteine rich secretory protein LCCL domain containing 2)
- DDX21 (DExD-box helicase 21)
- S100A12 (S100 calcium binding protein A12)
- NAMPT (nicotinamide phosphoribosyltransferase)
- THBS1 (thrombospondin 1)
- RNF122 (ring finger protein 122)
- IL6 (interleukin 6)
- BCL6 (BCL6 transcription repressor)
- ADAMTS4 (ADAM metallopeptidase with thrombospondin type 1 motif 4)
- MCEMP1 (mast cell expressed membrane protein 1)
- NFE2 (nuclear factor, erythroid 2)
- AQP9 (aquaporin 9)
- CEBPB (CCAAT enhancer binding protein beta)
- PTX3 (pentraxin 3)
- ELL (elongation factor for RNA polymerase II)
- MT1M (metallothionein 1M)
- FCAR (Fc alpha receptor)
- SERPINE1 (serpin family E member 1)
- RND3 (Rho family GTPase 3)
- S100A9 (S100 calcium binding protein A9)
- ZFP36 (ZFP36 zinc finger CCCH-type)
- YBX3 (Y-box binding protein 3)
- MAFF (MAF bZIP transcription factor F)
- SBNO2 (strawberry notch homolog 2)
- GADD45B (growth arrest and DNA damage inducible beta)
- MAP3K8 (mitogen-activated protein kinase kinase kinase 8)
- NOAZFP (nucleolar atypical zinc finger)
- SLC25A25 (solute carrier family 25 member 25)
- ARID5B (AT-rich interaction domain 5B)
- NNMT (nicotinamide N-methyltransferase)
- AREG (amphiregulin)
- CD300E (CD300e molecule)
- BCL2A1 (BCL2 related protein A1)
- PIM1 (Pim-1 proto-oncogene, serine/threonine kinase)
- FCGR3B (Fc gamma receptor IIIb)
- CXCR1 (C-X-C motif chemokine receptor 1)
- CXCR2 (C-X-C motif chemokine receptor 2)
- C5AR1 (complement C5a receptor 1)
- LDLR (low density lipoprotein receptor)
- ARG1 (arginase 1)
- MMP19 (matrix metallopeptidase 19)
- CSRNP1 (cysteine and serine rich nuclear protein 1)
- STOM (stomatin)
- ELL2 (elongation factor for RNA polymerase II 2)
- TREM1 (triggering receptor expressed on myeloid cells 1)
- CHD1 (chromodomain helicase DNA binding protein 1)
- FPR1 (formyl peptide receptor 1)
- ITPKC (inositol-trisphosphate 3-kinase C)
- MIDN (midnolin)
- STAT3 (signal transducer and activator of transcription 3)
- LIPN (lipase family member N)
- CSF3R (colony stimulating factor 3 receptor)
- NFIL3 (nuclear factor, interleukin 3 regulated)
- C11orf96 (chromosome 11 open reading frame 96)
- CLEC4D (C-type lectin domain family 4 member D)
- S100A8 (S100 calcium binding protein A8)
- LDHA (lactate dehydrogenase A)
- SLC11A1 (solute carrier family 11 member 1)
- PNRC1 (proline rich nuclear receptor coactivator 1)
- UGCG (UDP-glucose ceramide glucosyltransferase)
- SLC19A2 (solute carrier family 19 member 2)
- PADI4 (peptidyl arginine deiminase 4)
- FOSL2 (FOS like 2, AP-1 transcription factor subunit)
- CEBPD (CCAAT enhancer binding protein delta)
- GPR3 (G protein-coupled receptor 3)
- OSM (oncostatin M)
